Coxsackievirus B2 (strain Ohio-1): curated Gene Ontology annotations
Source: UniProt-GOA
Evidence codes: ISS sequence or structural similarity

positive stranded viral RNA replication (biological process, GO:0039690)
- Q9YLG5 (Genome polyprotein): involved in, ISS

symbiont-mediated activation of host autophagy (biological process, GO:0039520)
- Q9YLG5: involved in, ISS

symbiont-mediated suppression of host mRNA export from nucleus (biological process, GO:0039522)
- Q9YLG5: involved in, ISS

symbiont-mediated suppression of host translation initiation (biological process, GO:0039606)
- Q9YLG5: involved in, ISS

ribonucleoside triphosphate phosphatase activity (molecular function, GO:0017111)
- Q9YLG5: enables, ISS

host cell cytoplasm (cellular component, GO:0030430)
- Q9YLG5: located in, ISS

host cell nucleus (cellular component, GO:0042025)
- Q9YLG5: located in, ISS
